Structure: somite border
Species: Danio rerio
Database: Alliance of Genome Resources curated wild-type expression
Description: Anatomical surface separating somites.
Identifier: ZFA:0001462
Synonyms: somite border cell
Parent terms: is a anatomical entity; is a anatomical surface; part of somite
Aspect: zebrafish anatomy

Genes expressed here (57):
- xirp2a (xin actin binding repeat containing 2a): (Pharyngula:Prim-5, RNA in situ) PMID:41733738; (Pharyngula:Prim-5, RNA in situ) PMID:17123513; 12 more
- myod1 (myogenic differentiation 1): (Segmentation:10-13 somites, RNA in situ) PMID:26286209
- myo18aa (myosin XVIIIAa): (Pharyngula:Prim-25, RNA in situ) PMID:25160974; (Pharyngula:Prim-5, RNA in situ) PMID:25160974
- fgfrl1a (fibroblast growth factor receptor like 1a): (Hatching:Long-pec, RNA in situ) PMID:17011755
- fras1 (Fraser extracellular matrix complex subunit 1): (Hatching:Long-pec, immunohistochemistry) PMID:24232570; (Pharyngula:Prim-15, immunohistochemistry) PMID:24232570
- sh3bgr (SH3 domain binding glutamate-rich protein): (Pharyngula:Prim-5, RNA in situ) PMID:27233781
- ptk2ab (protein tyrosine kinase 2ab): (Segmentation:26+ somites, immunohistochemistry) PMID:17570355
- prkcq (protein kinase C, theta): (Hatching:Long-pec, immunohistochemistry) PMID:17403595; (Larval:Day 6, immunohistochemistry) PMID:17403595
- bach2b (BACH transcriptional regulator 2b): (Segmentation:20-25 somites, RNA in situ) PMID:32132179
- utrn (utrophin): (Segmentation:20-25 somites, RNA in situ) PMID:18042440; (Pharyngula:Prim-5, RNA in situ) PMID:18042440
- map4l (microtubule associated protein 4 like): (Pharyngula:Prim-25, RNA in situ) PMID:25323976
- cavin4b (caveolae associated protein 4b): (Hatching:Long-pec, RNA in situ) PMID:27294373
- fam43b (family with sequence similarity 43 member B): (Hatching:Long-pec, RNA in situ) PMID:19542019
- dag1 (dystroglycan 1): (Pharyngula:Prim-5, immunohistochemistry) PMID:18477595; (Pharyngula:Prim-15, immunohistochemistry) PMID:20566368; 1 more
- mmp11a (matrix metallopeptidase 11a): (Pharyngula:Prim-25, immunohistochemistry) PMID:31816958; (Pharyngula:Prim-5, immunohistochemistry) PMID:31816958
- elf3 (E74 like ETS transcription factor 3): (Larval:Protruding-mouth, RNA in situ) PMID:36383615; (Pharyngula:Prim-5, RNA in situ) PMID:36383615
- myog (myogenin): (Pharyngula:Prim-5, immunohistochemistry) PMID:21147088
- pxna (paxillin a): (Pharyngula:Prim-15, immunohistochemistry) PMID:20566368; (Larval:Protruding-mouth, immunohistochemistry) PMID:18436206; 2 more
- myca (MYC proto-oncogene, bHLH transcription factor a): (Hatching:Long-pec, RNA in situ) PMID:30202007
- xirp2b (xin actin binding repeat containing 2b): (Pharyngula:Prim-5, RNA in situ) PMID:22355335; (Hatching:Long-pec, RNA in situ) PMID:22355335
- prkcbb (protein kinase C, beta b): (Larval:Day 6, immunohistochemistry) PMID:17403595
- dmd (dystrophin): (Larval:Protruding-mouth, immunohistochemistry) PMID:21251213; (Larval:Day 4, RNA in situ) PMID:18042440; 6 more
- nphp3 (nephronophthisis 3): (Larval:Day 5, RNA in situ) PMID:35946311
- enosf1 (enolase superfamily member 1): (Segmentation:14-19 somites, RNA in situ) PMID:21943404; (Pharyngula:Prim-5, RNA in situ) PMID:21943404
- tgfbr3 (transforming growth factor, beta receptor III): (Pharyngula:Prim-15, immunohistochemistry) PMID:26174808; (Pharyngula:High-pec, immunohistochemistry) PMID:26174808; 1 more
- sulf1 (sulfatase 1): (Segmentation:20-25 somites, RNA in situ) PMID:20981828; (Segmentation:14-19 somites, RNA in situ) PMID:20981828; 2 more
- sb:cb560 (sb:cb560): (Segmentation:10-13 somites, RNA in situ) PMID:19007914; (Segmentation:14-19 somites, RNA in situ) PMID:19007914
- tsga10 (testis specific, 10): (Pharyngula:Prim-15, RNA in situ) PMID:32149372
- mmp11b (matrix metallopeptidase 11b): (Pharyngula:Prim-5, immunohistochemistry) PMID:31816958; (Pharyngula:Prim-25, immunohistochemistry) PMID:31816958
- vcla (vinculin a): (Larval:Day 4, immunohistochemistry) PMID:18436206
- cxcr4a (C-X-C motif chemokine receptor 4a): (Segmentation:20-25 somites, RNA in situ) PMID:28701377
- thbs4b (thrombospondin 4b): (Segmentation:20-25 somites, immunohistochemistry) PMID:24941943; (Larval:Protruding-mouth, immunohistochemistry) PMID:24941943
- mef2ca (myocyte enhancer factor 2ca): (Hatching:Long-pec, RNA in situ) PMID:24844180; (Pharyngula:Prim-5, RNA in situ) PMID:24844180
- pomgnt2 (protein O-linked mannose N-acetylglucosaminyltransferase 2 (beta 1,4-)): (Pharyngula:Prim-5, RNA in situ) PMID:22958903
- nrarpa (NOTCH regulated ankyrin repeat protein a): (Pharyngula:Prim-5, RNA in situ) PMID:19154719
- vwa2 (von Willebrand factor A domain containing 2): (Pharyngula:Prim-15, immunohistochemistry) PMID:24232570; (Hatching:Long-pec, immunohistochemistry) PMID:24232570
- efnb2a (ephrin B2a): (Segmentation:10-13 somites, RNA in situ) PMID:22363697
- csad (cysteine sulfinic acid decarboxylase): (Pharyngula:Prim-5, RNA in situ) PMID:22907836
- def6a (DEF6 guanine nucleotide exchange factor a): (Pharyngula:Prim-5, RNA in situ) PMID:22039507
- ilk (integrin linked kinase): (Hatching:Long-pec, immunohistochemistry) PMID:18436206; (Pharyngula:Prim-5, immunohistochemistry) PMID:18436206
- sulf2b (sulfatase 2b): (Segmentation:14-19 somites, RNA in situ) PMID:20981828; (Segmentation:5-9 somites, RNA in situ) PMID:20981828; 1 more
- dtnba (dystrobrevin, beta a): (Pharyngula:Prim-5, RNA in situ) PMID:18042440; (Segmentation:20-25 somites, RNA in situ) PMID:18042440; 1 more
- sulf2a (sulfatase 2a): (Segmentation:5-9 somites, RNA in situ) PMID:20981828
- pdgfrb (platelet-derived growth factor receptor, beta polypeptide): (Segmentation:20-25 somites, RNA in situ) PMID:20593033
- adamts14 (ADAM metallopeptidase with thrombospondin type 1 motif, 14): (Pharyngula:Prim-5, RNA in situ) PMID:32483144; (Pharyngula:Prim-25, RNA in situ) PMID:32483144
- mir2188 (microRNA 2188): (Hatching:Long-pec, RNA in situ) PMID:22761789
- myo18ab (myosin XVIIIA b): (Pharyngula:Prim-5, RNA in situ) PMID:27824130; (Pharyngula:Prim-5, RNA in situ) PMID:25160974; 1 more
- gne (glucosamine (UDP-N-acetyl)-2-epimerase/N-acetylmannosamine kinase): (Pharyngula:Prim-5, RNA in situ) PMID:24488768
- vclb (vinculin b): (Pharyngula:Prim-5, RNA in situ) PMID:27578788
- egfl6 (EGF like domain multiple 6): (Pharyngula:Prim-5, immunohistochemistry) PMID:27780917
- bach2a (BACH transcriptional regulator 2a): (Segmentation:20-25 somites, RNA in situ) PMID:32132179
- ttn.2 (titin, tandem duplicate 2): (Segmentation:14-19 somites, RNA in situ) PMID:23494967; (Larval:Day 4, RNA in situ) PMID:16942865; 2 more
- chd7 (chromodomain helicase DNA binding protein 7): (Pharyngula:Prim-5, RNA in situ) PMID:21901784
- hs6st2 (heparan sulfate 6-O-sulfotransferase 2): (Segmentation:5-9 somites, RNA in situ) PMID:17075883
- myo18b (myosin XVIIIB): (Hatching:Long-pec, RNA in situ) PMID:27879346
- cavin4a (caveolae associated protein 4a): (Hatching:Long-pec, RNA in situ) PMID:27294373
- xirp1 (xin actin binding repeat containing 1): (Pharyngula:Prim-15, immunohistochemistry) PMID:22355335
